Organism: Drosophila melanogaster
Source: FlyBase gene groups

Gator complexes (SEA) (8):
Nprl2, Wdr59, mio, Sec13, Wdr24, Nprl3, Iml1, Nup44A

Golgi-localizing, gamma-adaptin ear domain homology, arf-binding proteins (GGA) (1):
Gga

Coat protein complex i (COPI) (7):
alphaCOP, beta'COP, betaCOP, deltaCOP, epsilonCOP, gammaCOP, zetaCOP

Coat protein complex ii (COPII) (6):
Sar1 Sec13 Sec23 Sec24AB Sec24CD Sec31

Adaptor protein complexes (AP) (11):
AP-1-2beta, AP-1gamma, AP-1mu, AP-1sigma, AP-2alpha, AP-2mu, AP-2sigma, cm, g, or, rb

Stonins (STON) (2):
stnA, stnB

Retromer (RETRO) (6):
Snx1, Snx3, Snx6, Vps26, Vps29, Vps35

Clathrin complex (CLATH) (2):
- Chc (Clathrin heavy chain)
- Clc (Clathrin light chain)

Endosomal sorting complexes required for transport (ESCRT) (20):
CG5498 Chmp1 CHMP2B Hrs lsn Mvb12 shrb Stam TSG101 Vps2 Vps20 Vps24 Vps25 Vps28 Vps36 Vps37B Vps4 Vps60 Vsp37A Vta1

Intraflagellar transport complexes (IFT) (23):
- Arl6 (ADP ribosylation factor-like 6)
- BBIP1 (BBSome interacting protein 1)
- BBS1 (Bardet-Biedl syndrome 1)
- BBS4 (Bardet-Biedl syndrome 4)
- BBS5 (Bardet-Biedl syndrome 5)
- BBS8 (Bardet-Biedl syndrome 8)
- BBS9 (Bardet-Biedl syndrome 9)
- Cluap1 (Clusterin associated protein 1)
- IFT20 (Intraflagellar transport 20)
- IFT43 (Intraflagellar transport 43)
- IFT46 (Intraflagellar transport 46)
- IFT52 (Intraflagellar transport 52)
- IFT54 (Intraflagellar transport 54)
- IFT57 (Intraflagellar transport 57)
- nompB (no mechanoreceptor potential B)
- Oseg1 (Outer segment 1)
- Oseg2 (Outer segment 2)
- Oseg4 (Outer segment 4)
- Oseg5 (Outer segment 5)
- Oseg6 (Outer segment 6)
- rempA (reduced mechanoreceptor potential A)
- Ttc26 (Tetratricopeptide repeat domain 26)
- Ttc30 (Tetratricopeptide repeat domain 30)

Gene group: Intracellular transport coat, scaffold and adaptor proteins (ITCSAP)
Identifier: FBgg0000056
Child terms with annotated genes: Gator complexes (SEA) (8); Golgi-localizing, gamma-adaptin ear domain homology, arf-binding proteins (GGA) (1); Coat protein complex i (COPI) (7); Coat protein complex ii (COPII) (6); Adaptor protein complexes (AP) (11); Stonins (STON) (2); Retromer (RETRO) (6); Clathrin complex (CLATH) (2); Endosomal sorting complexes required for transport (ESCRT) (20); Intraflagellar transport complexes (IFT) (23)
